cell projection organization
Homo sapiens, miEAA, miRPathDB GO Biological process mature

microRNAs (36):
hsa-miR-155-5p, hsa-miR-19a-3p, hsa-miR-30a-5p, hsa-miR-200b-3p, hsa-miR-101-3p, hsa-miR-663a, hsa-miR-124-3p, hsa-miR-21-5p, hsa-miR-133b, hsa-miR-29a-3p, hsa-miR-222-3p, hsa-miR-135a-5p, hsa-miR-200c-3p, hsa-miR-9-5p, hsa-miR-224-5p, hsa-miR-6836-5p, hsa-miR-223-3p, hsa-miR-376c-3p, hsa-miR-205-5p, hsa-miR-145-5p, hsa-miR-148a-3p, hsa-miR-6132, hsa-miR-206, hsa-miR-218-5p, hsa-miR-429,
hsa-miR-22-3p, hsa-miR-200a-3p, hsa-miR-148b-3p, hsa-miR-126-3p, hsa-miR-378a-3p, hsa-miR-1-3p, hsa-miR-448, hsa-miR-182-5p, hsa-miR-34a-5p, hsa-miR-451a, hsa-miR-199a-5p
